positive regulation of extracellular matrix organization
Homo sapiens, Harmonizome dataset GO Biological Process Annotations

Any process that activates or increases the frequency, rate or extent of extracellular matrix organization. (Gene Ontology, GO_1903055)

Link: http://amigo.geneontology.org/amigo/term/GO:1903055
Set type: biological process
Association: gene-biological process associations from curated gene annotations
Measurement: association by literature curation

Genes (8):
- AGT (angiotensinogen)
- CPB2 (carboxypeptidase B2)
- DDR2 (discoidin domain receptor tyrosine kinase 2)
- MELTF (melanotransferrin)
- RGCC (regulator of cell cycle)
- SMAD3 (SMAD family member 3)
- SOX9 (SRY-box transcription factor 9)
- TGFB1 (transforming growth factor beta 1)
